Gene set: Cartilaginous cancer
Species: Homo sapiens
Database: Enrichr library Rare Diseases AutoRIF Gene Lists
Set type: genes associated with a disease
Resource: https://amp.pharm.mssm.edu/geneshot/

Genes (110):
- MTOR (mechanistic target of rapamycin kinase)
- EXT1 (exostosin glycosyltransferase 1)
- MMP9 (matrix metallopeptidase 9)
- NANOG (Nanog homeobox)
- POLE (DNA polymerase epsilon, catalytic subunit)
- HMGA2 (high mobility group AT-hook 2)
- PAM (peptidylglycine alpha-amidating monooxygenase)
- COIL (coilin)
- BMP4 (bone morphogenetic protein 4)
- RUNX2 (RUNX family transcription factor 2)
- IL6 (interleukin 6)
- ADAMTS4 (ADAM metallopeptidase with thrombospondin type 1 motif 4)
- TIMP1 (TIMP metallopeptidase inhibitor 1)
- TGFB1 (transforming growth factor beta 1)
- CAST (calpastatin)
- GFAP (glial fibrillary acidic protein)
- FGF2 (fibroblast growth factor 2)
- KIT (KIT proto-oncogene, receptor tyrosine kinase)
- CAPS (calcyphosine)
- CD68 (CD68 molecule)
- NODAL (nodal growth differentiation factor)
- COL2A1 (collagen type II alpha 1 chain)
- COL10A1 (collagen type X alpha 1 chain)
- MMP2 (matrix metallopeptidase 2)
- PCNA (proliferating cell nuclear antigen)
- STAR (steroidogenic acute regulatory protein)
- EGF (epidermal growth factor)
- ACAN (aggrecan)
- IVD (isovaleryl-CoA dehydrogenase)
- PTGS2 (prostaglandin-endoperoxide synthase 2)
- C6 (complement C6)
- CD4 (CD4 molecule)
- NOS2 (nitric oxide synthase 2)
- LGALS3 (galectin 3)
- CDK4 (cyclin dependent kinase 4)
- MKI67 (marker of proliferation Ki-67)
- TG (thyroglobulin)
- EXT2 (exostosin glycosyltransferase 2)
- CHM (CHM Rab escort protein)
- FGFR3 (fibroblast growth factor receptor 3)
- SPARC (secreted protein acidic and cysteine rich)
- CDKN2A (cyclin dependent kinase inhibitor 2A)
- SOX5 (SRY-box transcription factor 5)
- PTH (parathyroid hormone)
- SRC (SRC proto-oncogene, non-receptor tyrosine kinase)
- HP (haptoglobin)
- VEGFA (vascular endothelial growth factor A)
- CNMD (chondromodulin)
- SRY (sex determining region Y)
- GPI (glucose-6-phosphate isomerase)
- FOS (Fos proto-oncogene, AP-1 transcription factor subunit)
- TTPA (alpha tocopherol transfer protein)
- TNF (tumor necrosis factor)
- SMAD3 (SMAD family member 3)
- CD44 (CD44 molecule (IN blood group))
- MYC (MYC proto-oncogene, bHLH transcription factor)
- MMP13 (matrix metallopeptidase 13)
- GAN (gigaxonin)
- HIF1A (hypoxia inducible factor 1 subunit alpha)
- IHH (Indian hedgehog signaling molecule)
- EGFR (epidermal growth factor receptor)
- ADAMTS1 (ADAM metallopeptidase with thrombospondin type 1 motif 1)
- MSC (musculin)
- IDH1 (isocitrate dehydrogenase (NADP(+)) 1)
- BAX (BCL2 associated X, apoptosis regulator)
- FAS (Fas cell surface death receptor)
- MMP1 (matrix metallopeptidase 1)
- GLI1 (GLI family zinc finger 1)
- CASP3 (caspase 3)
- BCL2 (BCL2 apoptosis regulator)
- PTHLH (parathyroid hormone like hormone)
- SOX6 (SRY-box transcription factor 6)
- TP53 (tumor protein p53)
- C3 (complement C3)
- BAD (BCL2 associated agonist of cell death)
- VIP (vasoactive intestinal peptide)
- STAT3 (signal transducer and activator of transcription 3)
- MDM2 (MDM2 proto-oncogene)
- ANG (angiogenin)
- IDH2 (isocitrate dehydrogenase (NADP(+)) 2)
- SMAD1 (SMAD family member 1)
- CD34 (CD34 molecule)
- SOX9 (SRY-box transcription factor 9)
- RHO (rhodopsin)
- CD99 (CD99 molecule (Xg blood group))
- BMPR2 (bone morphogenetic protein receptor type 2)
- ADAMTS5 (ADAM metallopeptidase with thrombospondin type 1 motif 5)
- MIA (MIA SH3 domain containing)
- CEACAM5 (CEA cell adhesion molecule 5)
- C5 (complement C5)
- ERBB2 (erb-b2 receptor tyrosine kinase 2)
- BCR (BCR activator of RhoGEF and GTPase)
- AFP (alpha fetoprotein)
- C2 (complement C2)
- SOX10 (SRY-box transcription factor 10)
- PGR (progesterone receptor)
- CCN2 (cellular communication network factor 2)
- SOX2 (SRY-box transcription factor 2)
- GLA (galactosidase alpha)
- FGFR1 (fibroblast growth factor receptor 1)
- KY (kyphoscoliosis peptidase)
- STRAP (serine/threonine kinase receptor associated protein)
- GDF5 (growth differentiation factor 5)
- MAL (mal, T cell differentiation protein (MAL blood group))
- CHI3L1 (chitinase 3 like 1)
- ARC (activity regulated cytoskeleton associated protein)
- CDKN1A (cyclin dependent kinase inhibitor 1A)
- REN (renin)
- BMP2 (bone morphogenetic protein 2)
- TGFB3 (transforming growth factor beta 3)
